# PMC11034130__F4

Organism: Homo sapiens
Source: Harmonizome dataset PFOCR Pathway Figure Associations 2024
Set type: pathway
Association: protein-pathway associations extracted from figures in published literature
Measurement: association by literature curation

Lipid metabolism in tumor-infiltrating regulatory T cells: perspective to precision immunotherapy (Pathway Figure Optical Character Recognition, )

Genes (7):
- CD27 (CD27 molecule)
- CD36 (CD36 molecule (CD36 blood group))
- CD70 (CD70 molecule)
- CTLA4 (cytotoxic T-lymphocyte associated protein 4)
- FOXP3 (forkhead box P3)
- GPX4 (glutathione peroxidase 4)
- PTEN (phosphatase and tensin homolog)

Study: PMC11034130
Link: https://pfocr.wikipathways.org/figures/PMC11034130__F4.html
